GO term: fluconazole transmembrane transporter activity
Species: Saccharomyces cerevisiae S288C
Database: Gene Ontology annotations
Description: Enables the transfer of fluconazole from one side of a membrane to the other. Fluconazole is an antifungal drug used for oral candidiasis and cryptococcal meningitis; it is still under study for treatment of vaginal candidiasis and other fungal infections.
Identifier: GO:0015244
Parent terms: is a alcohol transmembrane transporter activity; is a azole transmembrane transporter activity
Aspect: molecular function
Evidence codes: IBA biological aspect of ancestor; IMP mutant phenotype

Genes annotated directly (1):
- FLR1 (Flr1p): enables, IMP PMID:9235926; IBA
